# GOBP_RENAL_WATER_TRANSPORT

Organism: Mus musculus
Source: MSigDB 2026.2.Mm, GO biological process

renal water transport

Members (14):
Mllt6, Aqp6, Inpp5k, Avpr2, Aqp3, Aqp2, Hyal2, Avp, Aqp7, Sctr, Aqp4, Ctns, Aqp1, Has2

Exact source: GO:0003097
